Alexandromys kikuchii: curated Gene Ontology annotations
Source: UniProt-GOA
Evidence codes: ISS sequence or structural similarity

NADH dehydrogenase (ubiquinone) activity (molecular function, GO:0008137)
- MT-ND4L (NADH-ubiquinone oxidoreductase chain 4L): enables, ISS

mitochondrial inner membrane (cellular component, GO:0005743)
- MT-CYB (Cytochrome b): located in, ISS
- MT-ND4L: located in, ISS

respiratory chain complex I (cellular component, GO:0045271)
- MT-ND4L: part of, ISS
